# Ac-Asp-Glu binding

Organism: Canis lupus familiaris
Source: Gene Ontology annotations
Aspect: molecular function
Evidence codes: IEA electronic annotation

Binding to Ac-Asp-Glu.

Genes annotated directly (1):
- FOLH1B (folate hydrolase 1B): enables, IEA

Identifier: GO:1904492
Parent terms: is a anion binding; is a oligopeptide binding
